Organism: Rattus norvegicus
Source: Rat Genome Database disease ontology annotations
Evidence codes: IMP mutant phenotype; ISO sequence orthology

Genes annotated directly (7):
- Ugt1a3 (UDP glycosyltransferase 1 family, polypeptide A3): ISO from ClinVar PMID:11061796
- Ugt1a1 (UDP glucuronosyltransferase family 1 member A1): ISO PMID:16019265; ISO PMID:16337205; ISO PMID:22094718; 1 more | susceptibility, ISO PMID:9497253 | treatment, IMP PMID:22765254; ISO PMID:24285217
- Ugt1a9 (UDP glucuronosyltransferase family 1 member A9): ISO from ClinVar PMID:11061796
- Ugt1a8 (UDP glucuronosyltransferase family 1 member A8): ISO from ClinVar PMID:11013440
- Ugt1a2 (UDP glucuronosyltransferase 1 family, polypeptide A2): ISO from ClinVar PMID:11061796
- Ugt1a5 (UDP glucuronosyltransferase family 1 member A5): ISO from ClinVar PMID:11061796; ISO from ClinVar PMID:11906189
- Ugt1a6a (UDP glucuronosyltransferase family 1 member A6a): ISO from ClinVar PMID:11061796

Disease: Crigler-Najjar syndrome
A bilirubin metabolic disorder that involves a build up of bilirubin as bilirubin is not being broken down as a result of a lack or deficiency of the enzyme uridine diphosphate glycosyltransferase (UGT).
Identifier: DOID:3803
Synonyms: bilirubin UDP glucuronyl transferase deficiency; Crigler Najar Syndrome; Crigler-Najjar syndrome, type I; Familial Nonhemolytic Unconjugated Hyperbilirubinemia; Hereditary Unconjugated Hyperbilirubinemia
Parent terms: is a syndrome; is a bilirubin metabolic disorder; is a Hereditary Hyperbilirubinemia
Child terms with annotated genes: Crigler Najjar Syndrome, Type 2 (1); Crigler Najjar Syndrome, Type 1 (1)
